# PMC6224081-pone.0206811.s005.xlsx-Common 3D UP KEGG-Unnamed 2

Organism: Homo sapiens
Source: Enrichr library Rummagene signatures
Set type: gene sets mined from supplementary tables of open-access papers
Resource: https://rummagene.com/

Labelled up (893):
TAF2, ACP1, SAP18, PRKACB, SMN1, ATM, CCNG1, ANAPC5, ACAP2, ADPRM, GLCE, EPB41L2, ABL2, TLR4, PTS, DYNC1LI2, PPP2R1B, FBXW7, BDKRB1, GTF2H3, CUL1, GALNT7, SETD7, KDSR, CYCS,
RAB11FIP2, IDE, UTP15, NUDT5, PTEN, B3GALNT1, CDC26, PIGM, PAFAH1B1, IMPA1, AMY1A, NUP35, AP1S2, SMAD1, NUP50, INPP4A, NAE1, PAPOLG, AADAT, SNRPA1, CRNKL1, ACSL3, MME, FZD1, WWP1,
HSD17B4, SRSF1, APPL1, EIF3H, CCL20, SMN2, LSM5, LAMTOR3, SELENOI, PPP2R5C, NUP107, PAIP1, KCNMA1, SYF2, PTPN11, NXT2, ERCC6, STAT1, COL5A2, GNAI3, CPSF6, HSPA9, TNFAIP3, IFNAR1, KITLG,
UGDH, MTREX, NUP54, SDHD, CHMP5, FAS, AMY2B, WASF3, MAP3K20, PAPOLA, UAP1, TAF1L, IL6ST, NECTIN3, RIGI, SEC62, DBF4, CUL4A, GNPNAT1, RPEL1, SEMA5A, SEC24A, ETNK1, KAT2B, NAT2,
DCK, RDX, ACER3, PRKCI, STON1-GTF2A1L, TGS1, CDK7, IL13RA1, DUSP6, PNPT1, PDE4D, RAB11A, TIAM2, KMT5B, GGPS1, TRIP12, SEMA6D, DYNC2LI1, CALD1, UBE2J1, SMAD2, SPTLC1, VPS36, PSMC6, MSH3,
EEA1, ASAH1, BDNF, DAAM1, BIRC2, ROBO1, MSMO1, GALNT1, DBT, GPD2, GOSR1, SUMO1, AKT3, MDN1, UGP2, UBA2, CAV1, IL1R1, RICTOR, BMPR1B, ERCC4, AGL, NFE2L2, UBE2D1, ARHGEF6,
NUDT21, AGA, NTN4, MAN2A1, PHKB, ORC3, NMD3, TPR, ITCH, MDM2, EREG, CACYBP, MPHOSPH10, TGDS, RBL2, PAN3, KYNU, PPP2R3C, UGGT2, ANAPC13, KRAS, SRSF8, YWHAZ, CLN5, GNA13,
ATXN3, PPP2CA, FBXO5, LIPT1, B3GNT2, FCF1, CDC14C, POLR2B, CRLS1, HEATR1, FANCL, C1D, SMC3, SUV39H2, USP8, HNRNPA1, AFDN, RAN, PIKFYVE, TUSC3, UGCG, YOD1, CBL, SEC23A, NUP58,
ME1, GTF2B, MAN1A2, ATP6V1A, RAB5A, RPE, STX7, SRP72, GFPT1, RASA2, PLA2G12A, ORC5, IDH1, UBE2E1, CNOT6L, SMURF2, DIAPH2, WDR3, DYNC2H1, TAF5L, PSMD1, MFSD8, PPP2R5E, DHX36, PGM2,
MAPK1, ENAH, PARVA, RAPGEF2, NCKAP1, HSPH1, STAM2, TAF9, ARHGEF12, MARCKS, CCNH, DDX3X, RB1, ASH1L, XRN1, CDK6, PPM1B, SPTLC2, UBE2B, TRA2A, BCAT1, ERO1A, PPP1CC, DPM1, ERBIN,
TSLP, ITGA1, UQCRC2, UPF3B, CAMK2D, PSMA2, GHR, ITGA2, XPA, GTF2H2C_2, DTX3L, RNGTT, PPP1R12A, CNOT6, UTP14A, IDH3A, PIGK, LIG4, LAMA4, EIF3J, FPGT, CPOX, SENP2, EPS15, UBE2D3,
CEPT1, PAFAH1B2, BIRC8, NCBP2L, MBTPS2, GEMIN2, CNOT7, GTF2H1, HSPA4L, ADO, AGPS, SEC63, WNT5A, XPO1, ETF1, EIF2S2, CUL5, PDHX, C1GALT1C1, MSH2, TGFBR1, PDSS1, ATG12, PANK3, RHOQ,
PPARA, SOS2, RABEP1, NAT1, CDKN2B, CALM3, NLK, ATP5MG, ITGB8, SRP19, RASA1, RAD23B, PALS1, OCLN, GNG12, ADAM17, DNAJC3, ZMAT3, ELOC, TFRC, CUL3, OAT, CFL2, ASAP1, E2F3,
NCK1, CSTF3, IL1RAP, ARHGAP5, RPP40, HNRNPA1L2, TAB3, CASK, DDX46, AMY2A, PIGA, SDHA, PDE1A, BMPR2, PABPC1L, PPP1CB, GART, DNAJA1, ENTPD4, CCNG2, MDM4, PHAX, U2SURP, ANAPC4, SLU7,
AP4E1, IQGAP1, ARF6, ATP5MGL, ADSS2, MTHFD2L, EIF2S3, STRAP, JAK2, DGKE, SEL1L, SPCS3, SUGT1, MET, PRPF40A, EIF2AK2, UBQLN2, RCOR1, RIOK1, DNAJC6, SAR1B, CANX, NDUFA5, MAP4K3, PI4K2B,
ORC4, SPIRE1, EIF2S3B, PLAA, EDEM3, WDR43, EIF4G2, MALT1, PIGN, IFT57, GNB4, FER, GLS, NEDD4, DPYD, EIF3A, NUP133, GPAM, PIK3C2A, UBE2N, SSR1, SKIC3, SNAP23, CASP3, AP3M1,
RRM2B, SEPHS1, PPP3CA, SMAD5, SRSF3, NT5E, ENTPD5, ATG5, EPRS1, TAOK1, BUB3, APAF1, IRAK3, PSMA5, GTF2H5, CDC7, GNPTAB, SH3GLB1, EGFR, CIRSR, PPAT, GSK3B, LIFR, DLD, P4HA1,
UBE2NL, PIK3CA, SPRED1, TANK, RRAS2, B3GNT5, CAB39L, CDC40, VAMP7, EFNB2, CFLAR, DLG1, EDEM1, RBM25, LDHB, HNRNPA3, MAML2, ORC2, PPP3R1, TAB2, SMG1, CNOT1, UPF2, UTP18, JAK1,
SETDB2, RUNX1T1, NANP, MAP3K13, JUN, TFAM, TRNT1, SEH1L, SNAI2, EIF3F, TNFSF11, LSM1, SLC33A1, TAF13, AUH, MAD2L1, PNN, CCDC6, HNRNPU, CSGALNACT2, IRS1, AP1G1, RFK, ATP6V0A2, RNMT,
CWC15, CTSC, NUMB, ITPR1, LPGAT1, STAG1, NDUFS4, ULK2, ARG2, XRCC5, STX17, ERCC5, SIN3A, ROCK1, ATR, ROCK2, EIF4E, PSMD6, DDX5, PIAS2, BCL10, NCBP1, RBM17, DDX6, ITGAV,
HSP90B2P, MMUT, GNAQ, RIOK2, DYNC1LI1, THOC1, SEMA3C, HERC1, PDE7A, ALG9, CLTC, PTK2, CTSO, DHFR, LCLAT1, SRSF7, GSPT1, BMPR1A, DCTN4, SF3B1, EDNRA, WASL, EXT1, UBE3A, FMN2,
NOP58, MRE11, TBPL1, AQR, ALG10B, REST, CUL2, ITGA4, ACSL4, GCLM, CSNK1A1, DOCK1, MAP3K7, STK4, NRP1, FGF2, UBE2H, PDK1, ALG10, PIGW, SLC12A2, DNM1L, VPS4B, PSD3, CPSF2,
NSD1, PRICKLE2, PSMA1, ERCC8, PLOD2, DCTN6, RAP1B, AZI2, ERLEC1, MSI2, CDO1, SRGAP1, XRN2, DDX42, SRP9, ITPR2, CSTF2T, HNRNPA1L3, PIK3C3, MAPK8, FN1, DDX20, MID1, TGFB2, SUCLG2,
ATF2, LAMP2, COX7B, LAMB1, BMS1, HERC4, SRSF6, FRS2, SGPP1, HSPD1, XPOT, MTAP, NDUFS1, SF3B6, EDNRB, CREB3L2, UBE2Q2, VAPA, SSR3, PMAIP1, PRKG1, SMAD4, ABI2, POLR3F, NF1,
PDGFD, SYNJ2, SDC2, EXTL2, UTP14C, ATP6V1G1, PIAS1, PLCB1, MITF, NFAT5, RCHY1, ATP5F1C, WDR75, PDCD6IP, CTBP2, TRAM1, CD47, COL3A1, GBE1, IPMK, PCNA, PRKDC, EIF4G3, VTI1B, RUNX1,
ELK4, KIDINS220, DYNC1I2, IDS, CDC14B, EIF3E, STX16, PIGX, MTR, CNOT2, NCBP2, BET1, MGAT2, STT3B, NNT, GTF2A2, SRSF4, EIF5, VAMP4, CD164, ATP6V1D, MNAT1, DHX15, GTF2H2, HGF,
GAB1, PGM3, CAV2, SOS1, SRP54, DCN, RANBP2, YES1, GNG2, PDE7B, CSAD, FUT8, NME7, AP4S1, GALNT5, MSH6, IFNGR1, GJA1, THOC2, TNC, EIF2AK3, LMAN1, RBMX, SNRPB2, CUL4B,
CDKN2A, GRIA3, RIPK2, BIRC6, SNRPD1, UBA6, CHUK, SESN3, B4GALT6, RAB22A, CDC27, PSMD12, HMGCS1, ZFYVE16, KLHL9, SEC24D, NGLY1, AP3B1, GNAI1, AMY1C, CYLD, FZD6, GNL2, MAP3K2, APC,
PSME4, SETD2, PDE8A, PPP2R5A, GCLC, PAK2, APIP, CHEK1, NUP153, HMGCR, PPID, LPAR1, ATF6, PPP2R3A, POMP, ADAM10, PSMA4, PIK3R1, CD2AP, STON1, GTPBP4, PPM1A, NAA38, HSP90AA1, CDC5L,
BCAS2, SYNJ1, COL1A2, MAP3K5, ENPP1, ACVR2A, EPHA4, ITGB1, ZCCHC7, TBL1XR1, PPM1D, TBK1, RALA, PRKAA1, REV3L, TAOK3, OSMR, GNG10, C1GALT1, HDAC2, SGMS1, RAP1A, MINPP1, TRAF5, PLA2G4A,
TJP1, TRAF6, SEC24B, SEMA3A, OXCT1, SOCS5, HSP90B1, SNRPE, TAF9B, CDC23, PRKAR1A, PSMD14, EIF5B, BDH2, ACADM, TCERG1, NRAS, MAN1A1, PANK1, SGMS2, VTA1, LEPR, UBE4A, HSD17B12, PRPF38A,
PCF11, PSMC2, RBPJ, BAG2, IFNE, PAICS, SMAD9, RPS6KA3, POLR2K, INHBA, IL1B, TJP2, EIF2S1, EGLN1, TRA2B, RAD21, SRSF10, PRPF18, PRKAB2, NSD3, SLK, TAF1, SCP2, LRP6, NDUFB3,
THOC7, DHFR2, PRPF38B, INPP4B, MAP2K4, RAD50, WDR36, PGAP1, TAF5, MAP3K1, SIKE1, PSMA3, AMY1B, CMAS, SCARB2, AGPAT4, NUP98, STAG2, CMPK1, ACAT1, SUCLA2, UBE2W, GTF2A1, GTF2H2C, CRK,
CREB5, PTGS2, FUT4, STK3, UBR5, GNAS, GRK3, HBS1L, ERO1B, ASAP2, SNW1, RFC1, MAT2B, SOCS4, CYP2R1, GTF2E1, VPS37A, HIF1A, PANK2, RPS6KB1, UBQLN1, CACNA2D1, MPDZ, UBE2K, HPRT1,
CHSY1, COX11, POLG2, DNAJC10, LPCAT2, CREB1, CBLB, DIS3, MAP4K4, PLRG1, HIBCH, ACADSB, LYPLA1, RAP1BL, ALG13, XIAP, DCP2, STX6, DLAT, HSP90AA4P, DCLRE1C, PDGFRA, CAB39, PIK3CB, VPS45,
AMD1, CHMP2B, MYO10, ATP6V1C1, TRIM37, PON2, UBA3, SSX2IP, BPGM, ATP5PB, FOXO3, GNPDA2, PRPS2, EPB41L3, GALNT12, UPF3A, CD44, PPP2R2A

Study: PMC6224081
